# RP11-384B12.3

Organism: Homo sapiens
Source: miEAA, NPInter precursor

microRNAs (2):
- hsa-mir-320a
- hsa-mir-421
